# PRDM8 (PR/SET domain 8)

Organism: Homo sapiens
Source: ChEA3 tissue library, other lower GI
Content: genes co-expressed with the factor in samples of this tissue

Co-expressed genes (300):
ANTXR2, ZEB1, B4GALNT1, FOXJ2, IFI16, VEGFC, ADAM23, LATS2, DIPK1A, LHFPL6, CHST11, SNAI2, PCDHB7, GRIA3, PID1, SERINC3, GALNT13, SPIRE1, TMEM43, PRRG1, ANKRD33B, PHF21A, ZCCHC24, MORF4L2, GRIA1,
RHOQ, C1S, NFIL3, TRERF1, MEDAG, LAPTM4A, PCYOX1, PWWP3B, GBP1, TSLIG3A, ZFP36L1, CDH13, OSMR, NR2F2, SLC25A12, PRNP, SPART, KCTD10, CCDC71L, P3H2, SASH1, IL15, LEPROT, FGF7, KCTD7,
WWTR1, NIPAL2, TRPC4, EFHD1, SHOX2, STON1, SETD7, CD44, ARMCX2, GBE1, MMGT1, IL1R1, RAB31, BAG2, TPST1, RBMS1, GNAI1, CLIC4, GLIPR1, SLC7A6, JAZF1, SLC2A10, RP11-114F3.5, TPM4, RP5-1142J19.2,
KCNK2, KLF9, YWHAG, CLMP, VAMP3, CLEC2B, CLDND1, STRAP, PRPS2, TRAK2, AASS, KCNH1, AIDA, FYN, HOXD8, MTHFD2, KCND3, XPOT, KLF7, SYTL5, NLGN4X, PEAR1, PABIR1, RASA3, DDR2,
SLC38A2, RECK, MRAS, GPR137B, PCDHGA2, SOCS2, MAP1LC3B, PCDHB6, EOGT, FAM219A, HABP4, BTN3A3, LITAF, NR2F1, DPYSL2, HSPB6, PSMD5, FBXO10, CDK2AP1, SLC9B2, PTGES3P1, RP5-1052I5.2, HOXD10, ATP6AP2, TMEM200B,
CFL2, ATP2B4, IL6ST, ANGPTL1, STS, CTA-253N17.1, PXK, ELOVL5, FGF2, HIF1A, ADAMTS12, DUX4, RBFOX1, TMEM39A, PIK3R1, FAS, PRR16, PRRX1, CD55, CLIP4, GSPT2, ADAM9, TRAM1, DKK1, STXBP1,
ZNF449, RANBP9, SGCB, C1orf21, FBXO32, TXNDC15, NAP1L5, OSGIN2, LHFPL3, IGSF10, PARVA, LPAR1, TMEM185B, C6orf120, COPS8, POLR2M, SOAT1, AZI2, WWC3, NT5E, FAP, NAA50, CSGALNACT2, FOXO1, ADARB1,
RIN2, ADAMTS1, GNG10, TRPC1, PLAGL1, MBNL2, PCDHGA7, MOSPD1, NEXN, RBM24, FBLN5, PTGER2, SGCE, UBLCP1, HOXD4, CORO2B, HTR2B, OPN1SW, TEAD1, CDV3, SDCBP, MINAR1, UBQLN2, RIMOC1, CTD-2224J9.8,
CCL8, UST, SSC5D, COL8A1, KIFBP, JAM3, SELENOF, PLEKHA4, PTPN12, FAM131B, SH3KBP1, SPTSSA, PIGK, TXNDC2, RAB23, GOLGA7, MYOCD, RAB28, EMP1, FERMT2, PATE2, STOM, THBS2, KANK2, ANGPTL5,
TRIM32, NSF, RP11-1099M24.8, DZIP1, EOMES, GABRR2, GABRA2, ZBTB21, WDR47, PPFIA2, POGLUT2, BCL6, EEA1, MAK16, DEFB124, FBXL7, EIF4E3, PRKAR1A, PKD2, CSRNP2, PITPNB, PCDHB4, MTMR2, HSPA12A, S1PR3,
CDC50A, WASF1, LPCAT1, PCDHB3, SH3RF3, PALMD, PLCL1, INPP4B, RP4-635E18.9, EDA2R, CHODL, CNTNAP1, USP9YP21, NID1, RECQL, SLC22A3, ZHX1, APBB2, HERPUD2, TSHZ3, SMIM10, DNM1P34, IFNAR1, LPAL2, WDCP,
ARNT, ENPP1, PROS1, DRAM1, DOK6, RCBTB1, PLSCR4, SLC9D1, UBE2D1, ARL2BP, ELK4, SLC49A4, PPT1, TGFB2, VASN, GPNMB, ADCY1, NT5C2, ARB2BP, PEX12, RTN3, PRTG, ECM2, LINC02693, DYNLT3
